Disease: cone-rod dystrophy 22
Species: Homo sapiens
Database: GenCC gene-disease validity submissions
Identifier: MONDO:0030440

Genes (1):
- TLCD3B (TLC domain containing 3B): strong (autosomal recessive, PanelApp Australia) PMID:33077892
